Transcription factor: ZBTB11 (zinc finger and BTB domain containing 11)
Species: Homo sapiens
Database: ChEA3 tissue library, osteoblast
Content: genes co-expressed with the factor in samples of this tissue

Co-expressed genes (300):
HCFC2, TRAPPC11, SCAF11, HYCC2, PTAR1, DNAJB14, MON2, LATS1, ATP11B, COG3, ZNF12, MAN1A2, ZNF148, KLHL9, PLEKHA8, AKAP11, ZDHHC21, MORC3, CASD1, STAM2, LCA5, LMBR1, TMED10, BRD10, TM9SF2,
BMPR2, MARCHF7, ZNF354C, ZNF615, ZNF441, ZMYM5, ZNF112, TRIM13, ZNF800, ZNF134, SPOPL, SIKE1, ITCH, MED23, PHF20L1, RALGAPB, RNF139, TNKS2, RAB3GAP2, CAPN7, AFF4, ZXDB, CMTR2, SOS2, TAOK1,
SPAST, CCNT2, RBM41, FBXO3, UBE3A, SOS1, MTDH, BRAF, ZMYM4, FRS2, ZNF287, RSPRY1, UBR3, MED13, ARID4B, PPP2R5E, GNAQ, DOP1A, SENP6, ATF2, RNF19A, RAB3GAP1, ZNF623, LPGAT1, NHLRC2,
POLK, FNDC3B, RELCH, MICU3, ZBTB1, NF1, RP11-113D6.10, CAMSAP2, ZNF260, EXOC8, ZNF449, SLC9A6, PDZD8, DPP8, CUL5, RBM12B, KIAA0232, UBE4A, ZNF81, ZNF613, HOOK3, BPTF, FKTN, DCUN1D4, OR2C3,
FBXW11, ARFIP1, USP38, FHIP2A, GPATCH2L, PJA2, MYNN, SEC31A, SMARCAD1, ZNF491, TRAPPC8, PHKB, ARB2A, ETAA1, ZNF322, GTF2A1, SEL1L, ZNF518A, RBAK, SCYL2, ZBTB33, MAP2K4, ODR4, ZNF140, USP34,
BNIP2, MKLN1, VPS54, ARFGEF1, DPY19L4, UFL1, ZNF189, BAG5, NAPEPLD, ZNF616, LTN1, ARMCX5, KMT5B, AKAP9, CGGBP1, NUFIP2, NIPBL, SGMS2, BTBD7, EDEM3, DAAM1, ZNF624, PKN2, UBR2, MFAP3,
FEM1B, GOLM2, UBN2, YTHDF3, ZYG11B, ANKIB1, PPP4R2, CLOCK, LNPEP, HECTD1, ZNF197, ZBTB6, RALGAPA1, TMEM106B, MIER3, DMXL1, NCKAP1, BCLAF3, ZNF510, SNX14, KDM5B, RANBP2, ASB7, NAA30, SLC35A5,
ZNF638, SLC30A9, ZKSCAN8, ANKRD50, URI1, CPNE3, SETD2, TM9SF3, AFTPH, DPY19L3, WDR47, FBXL17, GSK3B, EXOC5, ZNF17, TRIP11, CHD9, ANKRD13C, PPM1A, ZBTB41, TRPC1, VPS50, ZNF84, SPRED1, TMEM168,
ZHX1, DCAF10, TBC1D19, USP45, SNX13, AP1G1, ELMOD2, SETX, ZMYM2, ZDHHC17, GPBP1L1, ATRN, VEZT, DCAF17, DDX6, ZNF41, ZNF420, PDS5A, SKIC3, ZKSCAN1, CCDC186, MAP9, CASK, BMPR1A, TMF1,
TMX3, SLC30A4, ZNF570, AP4E1, CHIC1, TBCEL, ZNF14, ITGAV, S100PBP, ATAD2B, ZNF770, RPS6KB1, KLHL27, WWP1, HEATR5B, POLI, SEC24B, EFR3A, PIK3CA, KLHL20, TMTC3, SPTLC1, ITSN2, ZFP37, ZNF181,
UBXN7, XRN1, SCAF8, ZC3H11A, USP24, TMED7, ZNF433, TTC3, PCNX1, FBXO11, KIDINS220, INO80D, HECTD2, DTWD2, FBXL3, CSPP1, ZNF776, RP11-295P9.13, KLHDC10, ZC2HC1A, DNAJC3, CILK1, ANKRD26, USO1, BMI1,
ZNF45, COG5, CLCC1, DENND1B, TASOR2, YTHDC2, ZFP28, FER, ZNF708, LINS1, CFAP97, ZFYVE16, ZNF304, USP47, LEMD3, SGPP1, TMCC1, ZNF25, VCAN, TMEM117, LONP2, PIGK, DNAJC10, RCOR3, RUFY2
